# Fanconi anaemia nuclear complex

Organism: Mus musculus
Source: Gene Ontology annotations
Aspect: cellular component
Evidence codes: IBA biological aspect of ancestor; IEA electronic annotation; IMP mutant phenotype; ISO sequence orthology; ISS sequence or structural similarity

A protein complex composed of the Fanconi anaemia (FA) proteins including A, C, E, G and F (FANCA-F). Functions in the activation of the downstream protein FANCD2 by monoubiquitylation, and is essential for protection against chromosome breakage.

Genes annotated directly (9):
- Faap100 (Fanconi anemia core complex associated protein 100): part of, IEA; ISS; ISO
- Fancm (Fanconi anemia, complementation group M): part of, ISS; IEA; ISO
- Fancf (Fanconi anemia, complementation group F): part of, IMP (part of fibroblast) PMID:21915857; IEA; IBA; ISO
- Fanci (Fanconi anemia, complementation group I): part of, ISO PMID:18931676
- Cenps (centromere protein S): part of, ISS; IBA; IEA; ISO
- Faap20 (Fanconi anemia core complex associated protein 20): part of, ISS; IBA; ISO
- Cenpx (centromere protein X): part of, ISS; IBA; ISO
- Fancl (Fanconi anemia, complementation group L): part of, IEA; ISS; ISO
- Fance (Fanconi anemia, complementation group E): part of, IEA; IBA; ISO

Genes annotated directly: part of, IEA; ISS; IBA; ISO (5):
Fancb Faap24 Fancc Fanca Fancg

Identifier: GO:0043240
Synonyms: FA complex; FA core complex; FA nuclear complex; Fanconi anaemia complex
Parent terms: is a nuclear protein-containing complex
